Organism: Bos taurus
Source: Gene Ontology annotations
Aspect: biological process
Evidence codes: IEA electronic annotation

Genes annotated directly (2):
- ENTPD3 (ectonucleoside triphosphate diphosphohydrolase 3): involved in, IEA
- NUDT5 (nudix hydrolase 5): involved in, IEA

Further genes annotated to more specific terms (34):
GAPDHS PGAM1 ADPGK ENO2 PFKL BPGM GAPDH PFKFB2 ENO4 PKLR AMPD3 PKM ALDOC ENO3 HKDC1 GCK UCP2 HK3 ENTPD5 PFKP LOC112447087 HK2 PGK2 PGAM2 HK1
PGK1 E1B959 GPI PFKM ENO1 ALDOB ALDOA NUDT18 TPI1

GO term: ribonucleoside diphosphate catabolic process
The chemical reactions and pathways resulting in the breakdown of a ribonucleoside diphosphate, a compound consisting of a nucleobase linked to a ribose sugar esterified with diphosphate on the sugar.
Identifier: GO:0009191
Synonyms: ribonucleoside diphosphate breakdown; ribonucleoside diphosphate catabolism; ribonucleoside diphosphate degradation
Parent terms: is a nucleoside diphosphate catabolic process; is a ribonucleoside diphosphate metabolic process
Child terms with annotated genes: purine ribonucleoside diphosphate catabolic process (33); pyrimidine ribonucleoside diphosphate catabolic process (1)
